Organism: Homo sapiens
Source: Enrichr library PFOCR Pathways 2023
Set type: genes read from a pathway figure of a published paper
Resource: https://pfocr.wikipathways.org/

Genes (10):
- SCD (stearoyl-CoA desaturase)
- LPA (lipoprotein(a))
- CDS1 (CDP-diacylglycerol synthase 1)
- ACACA (acetyl-CoA carboxylase alpha)
- AGPAT1 (1-acylglycerol-3-phosphate O-acyltransferase 1)
- ELOVL6 (ELOVL fatty acid elongase 6)
- ACLY (ATP citrate lyase)
- FAS (Fas cell surface death receptor)
- MYC (MYC proto-oncogene, bHLH transcription factor)
- FASN (fatty acid synthase)

Gene set: PMC6911354 F1
Study: PMC6911354
